Organism: Canis lupus familiaris
Source: Gene Ontology annotations
Aspect: molecular function
Evidence codes: IEA electronic annotation

Genes annotated directly (1):
- TERT (telomerase reverse transcriptase): enables, IEA

GO term: template-free RNA nucleotidyltransferase activity
Catalysis of the reaction: nucleoside triphosphate + RNA(n) = diphosphate + RNA(n+1); the addition of a terminal nucleotide to an RNA molecule in the absence of a nucleic acid template.
Identifier: GO:0098680
Parent terms: is a nucleotidyltransferase activity; is a catalytic activity, acting on RNA
